Organism: Rattus norvegicus
Source: Reactome, Enrichment Map gene sets
Note: members projected from human orthologs

Genes (6):
- Asrgl1 (asparaginase and isoaspartyl peptidase 1)
- Il4i1 (interleukin 4 induced 1)
- Kyat1 (kynurenine aminotransferase 1)
- Pah (phenylalanine hydroxylase)
- Pcbd1 (pterin-4 alpha-carbinolamine dehydratase 1)
- Qdpr (quinoid dihydropteridine reductase)

Pathway: Phenylalanine metabolism
Identifier: R-RNO-8964208.1
